Ceroid lipofuscinosis neuronal 10
Homo sapiens, Enrichr library Rare Diseases AutoRIF ARCHS4 Predictions

Set type: genes associated with a disease
Resource: https://amp.pharm.mssm.edu/geneshot/

Genes (200):
CREG1, PKD2L1, SYP, VSIG4, MTURN, C5AR1, PLAUR, KIF5A, MYO5A, STAB1, DNAJB2, SNPH, BSN, FPR3, B3GAT1, MMP19, CTSD, LGI3, IFI30, LAMP1, TP53INP2, CAMKK2, PSAP, SLC15A3, CCR5,
SNCB, MAPK8IP3, MGAT1, RAB6B, GNAO1, NPTXR, RIMS3, MAN2B1, CYBB, ADAM11, SLC43A2, PPP3R1, KCNJ9, SIGLEC9, CLIP2, NINJ1, FAIM2, SLC6A17, RALGDS, KIAA0930, TOM1, SPTBN4, NAPB, PRKAR1B, SYN2,
ARHGEF10L, ARHGEF2, AGAP2, MYO9B, TMEM151B, ITPK1, CLCN7, CYP27A1, TNFRSF1B, SEPTIN5, DGKZ, AIFM3, PILRA, CPLX2, ATP6V1B2, SCN1B, SYNGR1, PLA2G7, ABCA2, PSD, MAPK8IP2, CADM3, OLFM1, IGSF8, AK5,
APLP1, STX1B, SNAP91, PLEKHO2, NPL, FUCA1, KIF1A, ATP6AP1, GRINA, TREM2, SNN, LILRB4, GABRD, NDRG4, FBXL16, ABR, CD68, NCS1, DLG4, SLC12A5, RAB3A, PPP2R5B, USF2, SLC8A2, EMILIN2,
THRA, MADD, PFKFB3, SLC17A7, KCNH3, GAS7, C1QA, TMEM59L, MAPK8IP1, SEMA6B, TMEM127, BRSK1, PPP2R2C, CD14, DNM1, CLSTN3, ARHGEF11, GDI1, MAPRE3, IDS, RP5-1187M17.10, WBP2, CALM3, RAB7B, PDZD4,
SIRPA, AGAP3, FAM163B, LILRB2, PIP5K1C, SYN1, KCNA2, VAMP2, GM2A, PIK3R5, GAA, PHYHIP, FTL, PACSIN1, CD163, OGFRL1, NRGN, SIGLEC1, CPLX1, SCAMP5, ATP6V0C, RPH3A, FCGRT, LMTK3, TUBB4A,
CCR1, ACP5, KIAA0513, AMPD3, RUNDC3A, ASPNAT, CAMTA2, EPB41L3, NCDN, HCN2, TPPP, PI4KA, GRN, CTSZ, ATP6V0A1, DAGLA, CTSB, PLD3, TRPM2, HPCAL4, LGMN, MAP3K10, VSNL1, PLEKHM2, ADGRB2,
NGEF, MAP1A, ABHD12, CAPG, LYNX1, CEND1, ATP1A3, ATP2B2, LMTK1, KCNT1, PLEKHB1, PNMA8B, SLC22A17, NRXN2, DNAJC6, NDRG2, OSCAR, C1QC, CSF1R, IQSEC1, ACP2, ARL8A, TOLLIP, KCNAB2, GRIN1
